abnormal optic stalk morphology
Mus musculus (genes given as human orthologs), Harmonizome dataset MPO Gene-Phenotype Associations

any structural anomaly of the narrow, proximal portion of the optic vesicle which connects the embryonic eye and forebrain (Mammalian Phenotype Ontology, MP_0004268)

Link: http://www.informatics.jax.org/searches/Phat.cgi?id=MP:0004268
Set type: phenotype
Association: gene-phenotype associations from phenotyping studies of knockout mice
Measurement: association by various assays depending on phenotype

Genes (11):
NR2E1, SHH, HHEX, VSX2, SLC12A6, CASP3, MITF, PAX2, TFAP2A, CSNK2A1, GLI3
